Organism: Homo sapiens
Source: ChEA3 tissue library, lung
Content: genes co-expressed with the factor in samples of this tissue

Co-expressed genes (300):
GATA4, B4GALNT1, HMX1, FAM131C, C1QL4, C19orf81, SNRPA, FOXL2, TWNK, CTPS1, APLP1, HJURP, SLC5A6, UBE2T, FAM43B, UBE2S, NOP2, MRM1, EPOP, MCM10, FANCG, HOXC9, ADRA2C, C1QBP, ZNF280A,
CKS1B, LDHB, VAX2, SMKR1, FOXO1B, GSC, CDCA2, DDX46, MRPL12, GRHPR, TEDC2, SLC35F3, CDCA3, TBX20, KREMEN2, GBX2, NPM3, U2AF2, HOXD11, MELK, ALX1, FBXO17, PUS1, ANKRD2, FBL,
PTDSS2, CCDC137, TICRR, DDX31, CCNE1, DHX37, LHX2, RAD51AP1, EIF5A, CENPV, GALNT14, WDR62, BCL2L12, HNRNPAB, KPNA2, GAPDH, LRPPRC, AIFM1, TIMELESS, DDX27, MSH2, CENPO, UTP14A, PTMS, VCP,
CLTA, CIP2A, ISL2, RFC5, USP5, IGF2BP1, MYBBP1A, NCAPG2, KHK, WT1, GTPBP4, CCT4, ENO3, ZWINT, REEP4, RCCD1, INCENP, TUBG1, ALX4, FKBP4, KRT81, RP11-22B23.1, SAE1, SNORC, TROAP,
ATP6V1E2, RAD54B, FOXD3, KIFC1, SLC45A1, SLC4A2, PSMD1, CDCA8, EXO1, NCAPH, SACK1D, ERCC6L, WRAP53, TFB2M, SMYD5, RAD54L, MRPS16, MIR1915HG, TRIM16, ORC1, MAP3K14, MYBL2, TRIM16L, PRMT1, CBX1,
NUAK2, LAS1L, UFSP1, CBX8, ALYREF, KRT18, PELP1, CLN6, PDCD11, PFDN6, USP39, MCIDAS, MGAT5B, COA4, CNFN, DUSP9, CSTF3, MYO19, CHCHD3, CDCA5, AURKB, LIG1, CCDC34, ALG8, CHRNA5,
MSH6, SPDL1, C2CD4C, MESP1, TRAIP, RRP9, LIN9, CCDC86, CLUH, SEPHS1, QSOX2, UQCRFS1, RHBDD3, DNAJC11, PKMYT1, NUCLEOLIN, SCML2, DTL, MLF2, SLC6A17, FAM241B, CDC6, FANCI, SNF8, KIF18B,
NLE1, MACROH2A2, UBE2C, RP11-501C14.7, RFC3, ANAPC7, RSPO3, POLR2D, CLPTM1, DKK1, MTNR1A, SARS2, TIMCC, PRPF31, CBX2, EZH2, SLC25A13, BRME1, CT62, MRPS35, MSX2, AAAS, UCHL1, ANKRD63, AC006486.9,
PLK1, CCT7, BLM, TNFRSF1A, NMT1, PUS7, SPR, RHPN2, HSP90B1, KIF3C, NOLC1, DARS2, PCGF6, CTD-2139B15.1, POLD1, PPP2R2C, NOC4L, CCT2, HAPLN2, NKX6-1, PARPBP, TRAP1, FADS2B, AMH, RRS1,
PGAM5, HSPA14, BUB1, WDR4, BYSL, NPM1, GABRA5, UNCX, DHX34, PPME1, SIX5, ZC3HC1, ADD2, RP11-474G23.1, KIF4B, GOLGA8T, PYCR3, STIP1, TBCE, TFAP2A, DBF4B, NHP2, PPAN, TAF15, NUF2,
NT5C3B, SUV39H2, ARHGEF39, DLX4, CTB-14A14.2, SCO1, POLR1A, SART3, HOXC5, PIGO, ELAC2, DBNDD1, TMEM177, BAX, SPINK6, THUMPD2, TYMS, GRWD1, KAAG1, PDSS1, IMMT, RPS21, PSMD8, HNRNPA2B1, PRC1,
EXOSC3, FANCB, UTP18, DAP3, RCC1, NOL10, NRG1, GTSE1, TRIM28, CCDC106, RRM2, ZCCHC3, REXO4, ESPL1, IER5L, HROB, HOXD9, PIR, NR0B1, CNNM1, BFSP1, PTBP1, PFKP, VPS37D, TOP1MT

Transcription factor: NKX2-5 (NK2 homeobox 5)
